Organism: Mus musculus
Source: Alliance of Genome Resources curated wild-type expression
Aspect: anatomical structure

Genes expressed here (33):
- Alpl (alkaline phosphatase, liver/bone/kidney): (TS19, RT-PCR) PMID:8817450; (TS20, RT-PCR) PMID:8817450
- Ddx4 (DEAD box helicase 4): (TS11, immunohistochemistry) PMID:33490911; (TS17, immunohistochemistry) PMID:26834021; 2 more
- Dppa2 (developmental pluripotency associated 2): (TS20, RT-PCR) PMID:16990585
- Dppa3 (developmental pluripotency-associated 3): (TS11, immunohistochemistry) PMID:18505827; (TS11, immunohistochemistry) PMID:11900980; 7 more
- Flrt3 (fibronectin leucine rich transmembrane protein 3): (TS18, RNA in situ) PMID:16872596
- Fut4 (fucosyltransferase 4): (TS17, immunohistochemistry) PMID:18556249; (TS15, immunohistochemistry) PMID:26515778; 2 more
- Gab1 (growth factor receptor bound protein 2-associated protein 1): (TS20, RT-PCR) PMID:30154213
- Hsp90aa1 (heat shock protein 90, alpha (cytosolic), class A member 1): (TS21, immunohistochemistry) PMID:12136260; (TS15, immunohistochemistry) PMID:12136260
- Ifitm1 (interferon induced transmembrane protein 1): (TS14, RNA in situ) PMID:14516695; (TS15, RNA in situ) PMID:14516695
- Ifitm3 (interferon induced transmembrane protein 3): (TS11, RNA in situ) PMID:27435625; (TS11, RNA in situ) PMID:14516695; 7 more
- Kit (Kit proto-oncogene receptor tyrosine kinase): (TS12, RNA in situ) PMID:1713863; (TS15, immunohistochemistry) PMID:27389484; 1 more
- Krt8 (keratin 8): (TS19, immunohistochemistry) PMID:33490911; (TS11, immunohistochemistry) PMID:33490911; 1 more
- Mirc5: (TS17, knock-in reporter) PMID:28935707
- Mki67 (antigen identified by monoclonal antibody Ki 67): (TS15, immunohistochemistry) PMID:21844366
- Msx1 (msh homeobox 1): (TS12, RNA in situ) PMID:27435625; (TS09, RNA in situ) PMID:27435625; 1 more
- Msx2 (msh homeobox 2): (TS09, RNA in situ) PMID:27435625; (TS12, RNA in situ) PMID:27435625; 1 more
- Nanog (Nanog homeobox): (TS15, immunohistochemistry) PMID:15939376; (TS17, immunohistochemistry) PMID:15939376; 2 more
- Nanos3 (nanos C2HC-type zinc finger 3): (TS13, immunohistochemistry) PMID:20174582; (TS11, immunohistochemistry) PMID:20174582
- Nup50 (nucleoporin 50): (TS15, immunohistochemistry) PMID:26515778; (TS11, knock-in reporter) PMID:26515778; 1 more
- Ogt (O-linked N-acetylglucosamine (GlcNAc) transferase (UDP-N-acetylglucosamine:polypeptide-N-acetylglucosaminyl transferase)): (TS10, immunohistochemistry) PMID:37842859
- Pecam1 (platelet/endothelial cell adhesion molecule 1): (TS15, immunohistochemistry) PMID:27389484; (TS19, immunohistochemistry) PMID:12736726
- Pou5f1 (POU domain, class 5, transcription factor 1): (TS17, immunohistochemistry) PMID:23463509; (TS19, immunohistochemistry) PMID:30390611; 12 more
- Prdm1 (PR domain containing 1, with ZNF domain): (TS11, immunohistochemistry) PMID:22960234; (TS12, immunohistochemistry) PMID:12204275; 7 more
- Rif1 (replication timing regulatory factor 1): (TS15, immunohistochemistry) PMID:15042697
- Smad1 (SMAD family member 1): (TS10, knock-in reporter) PMID:12351174; (TS10, RT-PCR) PMID:30446626; 2 more
- Sox2 (SRY (sex determining region Y)-box 2): (TS15, RNA in situ) PMID:12514105; (TS11, immunohistochemistry) PMID:27281218; 1 more
- Sycp3 (synaptonemal complex protein 3): (TS17, immunohistochemistry) PMID:26834021
- T (brachyury, T-box transcription factor T): (TS10, immunohistochemistry) PMID:30446626
- Tfap2c (transcription factor AP-2, gamma): (TS13, immunohistochemistry) PMID:27281218; (TS12, immunohistochemistry) PMID:27281218; 3 more
- Tff3 (trefoil factor 3, intestinal): (TS14, RNA in situ) PMID:12466855
- Tial1 (Tia1 cytotoxic granule-associated RNA binding protein-like 1): (TS20, immunohistochemistry) PMID:9482885
- Utf1 (undifferentiated embryonic cell transcription factor 1): (TS10, RT-PCR) PMID:30446626
- Vnn1 (vanin 1): (TS21, RNA in situ) PMID:10888606

Further genes annotated to more specific terms (42):
- Wt1 (WT1 transcription factor)
- Trp63 (transformation related protein 63)
- Esrrb (estrogen related receptor, beta)
- Hpgds (hematopoietic prostaglandin D synthase)
- Smad2 (SMAD family member 2)
- Pgk1 (phosphoglycerate kinase 1)
- Dppa4 (developmental pluripotency associated 4)
- Rhox9 (reproductive homeobox 9)
- Lrp4 (low density lipoprotein receptor-related protein 4)
- Dazl (deleted in azoospermia-like)
- Muc1 (mucin 1, transmembrane)
- Xist (inactive X specific transcripts)
- Fancd2 (Fanconi anemia, complementation group D2)
- Gcna
- Fos (Fos proto-oncogene, AP-1 transcription factor subunit)
- Stc1 (stanniocalcin 1)
- Itgb1 (integrin beta 1 (fibronectin receptor beta))
- Blm (Bloom syndrome, RecQ like helicase)
- Parp3 (poly (ADP-ribose) polymerase family, member 3)
- Nr5a1 (nuclear receptor subfamily 5, group A, member 1)
- Smad9 (SMAD family member 9)
- Cdh1 (cadherin 1)
- Jun (Jun proto-oncogene, AP-1 transcription factor subunit)
- Lig1 (ligase I, DNA, ATP-dependent)
- Bcl2l1 (BCL2-like 1)
- Pcna (proliferating cell nuclear antigen)
- Smad5 (SMAD family member 5)
- Zfp148 (zinc finger protein 148)
- Bax (BCL2-associated X protein)
- Wdr5 (WD repeat domain 5)
- Rad51 (RAD51 recombinase)
- Sall4 (spalt like transcription factor 4)
- Usp9x (ubiquitin specific peptidase 9, X chromosome)
- Tex14 (testis expressed gene 14 intercellular bridge forming factor)
- Ctnnb1 (catenin beta 1)
- Ccnb1 (cyclin B1)
- Lef1 (lymphoid enhancer binding factor 1)
- Lrrc34 (leucine rich repeat containing 34)
- Nr5a2 (nuclear receptor subfamily 5, group A, member 2)
- Piwil2 (piwi-like RNA-mediated gene silencing 2)
- 4930422N03Rik (RIKEN cDNA 4930422N03 gene)
- Neil2 (nei like 2 (E. coli))

Structure: primordial germ cell
Identifier: EMAPA:36699
Parent terms: part of conceptus
Child terms with annotated genes: primordial germ cell of yolk sac (2); primordial germ cell of trunk mesenchyme (2); primordial germ cell of hindgut (8); primordial germ cell of gonad (61); primordial germ cell of base of allantois (4); primordial germ cell of dorsal mesentery (8)
